# Nevus

Organism: Homo sapiens
Source: Enrichr library DisGeNET
Set type: genes associated with a disease
Resource: https://www.disgenet.org

Genes (86):
- ACD (ACD shelterin complex subunit and telomerase recruitment factor)
- AD12 (Alzheimer disease 12)
- AHR (aryl hydrocarbon receptor)
- AIMP1 (aminoacyl tRNA synthetase complex interacting multifunctional protein 1)
- ALK (ALK receptor tyrosine kinase)
- ANXA5 (annexin A5)
- ATP2A2 (ATPase sarcoplasmic/endoplasmic reticulum Ca2+ transporting 2)
- BAD (BCL2 associated agonist of cell death)
- BAP1 (BRCA1 associated deubiquitinase 1)
- BCL2 (BCL2 apoptosis regulator)
- BRAF (B-Raf proto-oncogene, serine/threonine kinase)
- CCND1 (cyclin D1)
- CDK4 (cyclin dependent kinase 4)
- CDK6 (cyclin dependent kinase 6)
- CDKN1A (cyclin dependent kinase inhibitor 1A)
- CDKN1C (cyclin dependent kinase inhibitor 1C)
- CDKN2A (cyclin dependent kinase inhibitor 2A)
- CDKN2B (cyclin dependent kinase inhibitor 2B)
- CDKN2D (cyclin dependent kinase inhibitor 2D)
- CIB2 (calcium and integrin binding family member 2)
- CITED1 (Cbp/p300 interacting transactivator with ED-rich tail 1)
- CLOCK (clock circadian regulator)
- CPPED1 (calcineurin like phosphoesterase domain containing 1)
- CRY1 (cryptochrome circadian regulator 1)
- CYP26C1 (cytochrome P450 family 26 subfamily C member 1)
- DSG2 (desmoglein 2)
- EGF (epidermal growth factor)
- EGFR (epidermal growth factor receptor)
- ERBB2 (erb-b2 receptor tyrosine kinase 2)
- ERVW-1 (endogenous retrovirus group W member 1, envelope)
- EZH2 (enhancer of zeste 2 polycomb repressive complex 2 subunit)
- FGF13 (fibroblast growth factor 13)
- FGF2 (fibroblast growth factor 2)
- FGFR3 (fibroblast growth factor receptor 3)
- FOS (Fos proto-oncogene, AP-1 transcription factor subunit)
- GH1 (growth hormone 1)
- GNAQ (G protein subunit alpha q)
- H1-4 (H1.4 linker histone, cluster member)
- HCCS (holocytochrome c synthase)
- HOXA11 (homeobox A11)
- HRAS (HRas proto-oncogene, GTPase)
- IRF4 (interferon regulatory factor 4)
- KHDC3L (KH domain containing 3 like, subcortical maternal complex member)
- KIT (KIT proto-oncogene, receptor tyrosine kinase)
- KRT4 (keratin 4)
- LEMD3 (LEM domain containing 3)
- LRP2 (LDL receptor related protein 2)
- MC1R (melanocortin 1 receptor)
- MCAM (melanoma cell adhesion molecule)
- MDM2 (MDM2 proto-oncogene)
- MGMT (O-6-methylguanine-DNA methyltransferase)
- MITF (melanocyte inducing transcription factor)
- MLANA (melan-A)
- MTAP (methylthioadenosine phosphorylase)
- MYC (MYC proto-oncogene, bHLH transcription factor)
- NID1 (nidogen 1)
- NLRP7 (NLR family pyrin domain containing 7)
- NOS2 (nitric oxide synthase 2)
- NQO1 (NAD(P)H quinone dehydrogenase 1)
- NRAS (NRAS proto-oncogene, GTPase)
- OCA2 (OCA2 melanosomal transmembrane protein)
- PARP1 (poly(ADP-ribose) polymerase 1)
- PAX3 (paired box 3)
- PAX4 (paired box 4)
- PAX9 (paired box 9)
- PLA2G6 (phospholipase A2 group VI)
- POT1 (protection of telomeres 1)
- PPARG (peroxisome proliferator activated receptor gamma)
- PRKAR1A (protein kinase cAMP-dependent type I regulatory subunit alpha)
- PTCH1 (patched 1)
- PTEN (phosphatase and tensin homolog)
- RAG2 (recombination activating 2)
- REXO6P (RNA exonuclease 6, pseudogene)
- RIPK3 (receptor interacting serine/threonine kinase 3)
- SOX10 (SRY-box transcription factor 10)
- SUMO3 (small ubiquitin like modifier 3)
- TERF2IP (TERF2 interacting protein)
- TERT (telomerase reverse transcriptase)
- TLR4 (toll like receptor 4)
- TP53 (tumor protein p53)
- TRIM37 (tripartite motif containing 37)
- TRPV1 (transient receptor potential cation channel subfamily V member 1)
- TUFM (Tu translation elongation factor, mitochondrial)
- TYR (tyrosinase)
- USP39 (ubiquitin specific peptidase 39)
- XRCC3 (X-ray repair cross complementing 3)
